Organism: Mus musculus
Source: DIANA-TarBase v9

Targets supported by HITS-CLIP (3):
Ddx3y Fzd6 Metap2

microRNA: mmu-miR-215-3p
